Organism: Homo sapiens
Source: Probes & Drugs

Targets (8):
- CYP2D6 (cytochrome P450 family 2 subfamily D member 6 (gene/pseudogene)): biochemical pActivity 5.52
- CYP2C9 (cytochrome P450 family 2 subfamily C member 9): biochemical pActivity 5.0
- CYP3A4 (cytochrome P450 family 3 subfamily A member 4): biochemical pActivity 5.0
- CYP1A2 (cytochrome P450 family 1 subfamily A member 2): biochemical pActivity 5.0
- SLC6A3 (solute carrier family 6 member 3): biochemical pActivity 8.0; cellular pActivity 7.8
- SLC6A4 (solute carrier family 6 member 4): biochemical pActivity 9.09; cellular pActivity 8.6
- SLC6A2 (solute carrier family 6 member 2): biochemical pActivity 8.09; cellular pActivity 8.0
- CYP2C19 (cytochrome P450 family 2 subfamily C member 19): biochemical pActivity 5.0

Compound: GSK1360707
